GO term: DNA 5'-adenosine monophosphate hydrolase activity
Species: Arabidopsis thaliana
Database: Gene Ontology annotations
Description: Catalysis of the reactions: a 5'-end adenosine-5'-diphospho-5'-2'-deoxyribonucleoside-DNA + H2O = a 5'-end 5'-phospho-2'-deoxyribonucleoside-DNA + AMP + 2 H+; and: a 5'-end adenosine-5'-diphospho-5'-ribonucleoside-2'-deoxyribonucleotide-DNA + H2O = a 5'-end 5'-phospho-ribonucleoside-2'-deoxyribonucleotide-DNA + AMP + 2 H+. Nucleophilic release of a covalently linked adenylate residue from a DNA strand, leaving a 5' phosphate terminus.
Identifier: GO:0033699
Synonyms: DNA 5'-adenylate hydrolase activity
Parent terms: is a pyrophosphatase activity
Aspect: molecular function
Evidence codes: IBA biological aspect of ancestor

Genes annotated directly (1):
- APTX (APRATAXIN-like protein): enables, IBA
